# protein transport: abnormal

Organism: Candida albicans SC5314
Source: Candida Genome Database phenotype annotations

Delivery of proteins to specific locations.

Genes whose perturbation gives this phenotype (6):
- ATG9 (autophagy protein): null, homozygous diploid, classical genetics, reporter is not delivered to vacuole by cytoplasm to vacuole trafficking PMID:17185534
- SIR2 (Sir2p): null, homozygous diploid, classical genetics, oxidatively damaged proteins are distributed equally between mother and bud, rather than being distr PMID:18691183
- YPT1 (Rab family GTPase): dominant negative, heterozygous diploid, classical genetics, mislocalization of Cdr1p, Ftr1p, Mlt1p, but not Cdc10p, Int1p PMID:16178371
- RSR1 (Ras family GTPase): overexpression, homozygous diploid, classical genetics, mutant protein localizes to the vacuole and endomembranes PMID:33051364; overexpression, homozygous diploid, classical genetics, remains abnormally cytosolic PMID:33051364
- ERG1 (squalene monooxygenase): repressible, heterozygous diploid, classical genetics, decreased cell-surface localization of Cdr1p PMID:16246085
- SEC4 (Rab family GTPase): dominant negative, heterozygous diploid, classical genetics, mislocalization of Cdr1p and Ftr1p, but not Mlt1p, Cdc10p, Int1p PMID:16178371
